Organism: Homo sapiens
Source: miEAA, GO Annotations indirect mature

microRNAs (252):
hsa-miR-185-5p, hsa-let-7b-5p, hsa-miR-6870-5p, hsa-miR-6500-5p, hsa-miR-4443, hsa-miR-4652-5p, hsa-miR-195-3p, hsa-miR-4271, hsa-miR-1915-3p, hsa-miR-664b-5p, hsa-miR-335-5p, hsa-miR-1237-5p, hsa-miR-6871-5p, hsa-miR-6130, hsa-miR-6507-5p, hsa-miR-6738-5p, hsa-miR-4778-3p, hsa-miR-2110, hsa-miR-3153, hsa-miR-6796-5p, hsa-miR-491-5p, hsa-miR-8485, hsa-miR-4668-3p, hsa-miR-519e-5p, hsa-miR-5193,
hsa-miR-4725-5p, hsa-miR-4697-5p, hsa-miR-6809-3p, hsa-miR-4448, hsa-miR-488-5p, hsa-miR-6822-3p, hsa-miR-5007-3p, hsa-miR-519d-5p, hsa-miR-1321, hsa-miR-4455, hsa-miR-4472, hsa-miR-548z, hsa-miR-3612, hsa-miR-365a-3p, hsa-miR-5010-5p, hsa-miR-92a-2-5p, hsa-miR-615-3p, hsa-miR-616-5p, hsa-miR-297, hsa-miR-138-5p, hsa-miR-5010-3p, hsa-miR-4696, hsa-miR-4665-5p, hsa-miR-4633-3p, hsa-miR-4424,
hsa-miR-5586-3p, hsa-miR-6780b-5p, hsa-miR-4682, hsa-miR-4700-5p, hsa-miR-1275, hsa-miR-520h, hsa-miR-6748-5p, hsa-miR-6511a-5p, hsa-miR-615-5p, hsa-miR-4693-3p, hsa-miR-6818-5p, hsa-miR-766-3p, hsa-miR-552-3p, hsa-miR-6733-5p, hsa-miR-34a-5p, hsa-miR-6867-5p, hsa-miR-5695, hsa-miR-6830-5p, hsa-miR-3924, hsa-miR-5011-5p, hsa-miR-218-5p, hsa-miR-215-5p, hsa-miR-6875-5p, hsa-miR-6133, hsa-miR-4756-5p,
hsa-miR-326, hsa-miR-2467-3p, hsa-miR-4530, hsa-miR-5591-5p, hsa-miR-4739, hsa-miR-7106-5p, hsa-miR-4534, hsa-miR-144-5p, hsa-miR-379-3p, hsa-miR-200c-3p, hsa-miR-3691-5p, hsa-miR-449c-5p, hsa-miR-6764-5p, hsa-miR-6772-3p, hsa-miR-380-3p, hsa-miR-2467-5p, hsa-miR-589-3p, hsa-miR-203a-3p, hsa-miR-133a-3p, hsa-miR-371b-5p, hsa-miR-1827, hsa-miR-4489, hsa-miR-6742-5p, hsa-miR-5692a, hsa-miR-567,
hsa-miR-3160-5p, hsa-miR-6794-5p, hsa-miR-4268, hsa-miR-330-5p, hsa-miR-6851-5p, hsa-miR-30d-5p, hsa-miR-4524a-3p, hsa-miR-6739-5p, hsa-miR-146a-5p, hsa-miR-511-3p, hsa-miR-6756-5p, hsa-miR-6800-5p, hsa-miR-1910-3p, hsa-miR-4262, hsa-miR-4524b-3p, hsa-miR-8089, hsa-miR-607, hsa-miR-637, hsa-miR-3668, hsa-miR-139-5p, hsa-miR-4300, hsa-miR-548d-3p, hsa-miR-5194, hsa-miR-4668-5p, hsa-miR-625-5p,
hsa-miR-7111-5p, hsa-miR-6734-5p, hsa-miR-361-5p, hsa-miR-675-3p, hsa-miR-574-5p, hsa-miR-4644, hsa-miR-6726-5p, hsa-miR-3185, hsa-miR-633, hsa-miR-6798-5p, hsa-miR-381-3p, hsa-miR-650, hsa-miR-30b-3p, hsa-miR-135a-5p, hsa-miR-660-3p, hsa-miR-93-3p, hsa-miR-1226-5p, hsa-miR-4495, hsa-miR-515-5p, hsa-miR-1914-3p, hsa-miR-765, hsa-miR-8065, hsa-miR-345-3p, hsa-miR-1185-1-3p, hsa-miR-3973,
hsa-miR-4433b-3p, hsa-miR-4510, hsa-miR-181b-5p, hsa-miR-3175, hsa-miR-6731-5p, hsa-miR-30c-1-3p, hsa-miR-30c-2-3p, hsa-miR-144-3p, hsa-miR-6868-3p, hsa-miR-548ac, hsa-miR-30b-5p, hsa-miR-2115-3p, hsa-miR-3165, hsa-miR-3658, hsa-miR-373-5p, hsa-miR-16-2-3p, hsa-miR-3926, hsa-miR-520g-3p, hsa-miR-6834-5p, hsa-miR-6770-5p, hsa-miR-122-5p, hsa-miR-6134, hsa-miR-4779, hsa-miR-6786-3p, hsa-miR-548c-3p,
hsa-miR-6802-5p, hsa-miR-3149, hsa-miR-6810-5p, hsa-miR-4789-5p, hsa-miR-3151-5p, hsa-miR-200b-3p, hsa-miR-6788-5p, hsa-miR-4447, hsa-miR-6746-5p, hsa-miR-30e-5p, hsa-miR-299-5p, hsa-miR-30a-5p, hsa-miR-1185-2-3p, hsa-miR-4667-5p, hsa-miR-6846-5p, hsa-miR-3613-3p, hsa-miR-363-5p, hsa-miR-6824-5p, hsa-miR-4795-5p, hsa-miR-31-5p, hsa-miR-4725-3p, hsa-miR-7113-5p, hsa-miR-1343-5p, hsa-miR-4435, hsa-miR-3126-5p,
hsa-miR-6129, hsa-miR-4307, hsa-miR-7155-5p, hsa-miR-205-5p, hsa-miR-411-3p, hsa-miR-6878-5p, hsa-miR-920, hsa-miR-6127, hsa-miR-205-3p, hsa-miR-223-5p, hsa-miR-625-3p, hsa-miR-147a, hsa-miR-3148, hsa-miR-6848-5p, hsa-miR-4536-5p, hsa-miR-124-3p, hsa-miR-34b-5p, hsa-miR-30c-5p, hsa-miR-484, hsa-miR-338-3p, hsa-miR-3191-3p, hsa-miR-6766-5p, hsa-miR-192-5p, hsa-miR-4488, hsa-miR-548au-3p,
hsa-miR-320a-3p, hsa-miR-142-3p, hsa-miR-6783-5p, hsa-miR-651-3p, hsa-miR-127-5p, hsa-miR-5698, hsa-miR-8077, hsa-miR-603, hsa-miR-548h-3p, hsa-miR-2682-5p, hsa-miR-4716-3p, hsa-miR-4525, hsa-miR-548bb-3p, hsa-miR-3144-5p, hsa-miR-9500, hsa-miR-8085, hsa-miR-548s, hsa-miR-190a-3p, hsa-miR-6745, hsa-miR-939-5p, hsa-miR-1277-5p, hsa-miR-2115-5p, hsa-miR-4635, hsa-miR-4723-5p, hsa-miR-3689d,
hsa-miR-8068, hsa-miR-4777-3p

microRNA set: cellular response to testosterone stimulus (GO:0071394)
